FXYD1 (Homo sapiens): relations recorded in MSigDB transcription factor motif sets

FXYD1 has its expression controlled by AR; ESRRA; FOXO4; GTF3A; HNF4A; MAZ; MEF2A; MYOG; PITX2; RFX1; SREBF1; STAT5B; TBP; TCF3.